# sphingolipid delta-4 desaturase activity

Organism: Arabidopsis thaliana
Source: Gene Ontology annotations
Aspect: molecular function
Evidence codes: IBA biological aspect of ancestor; IEA electronic annotation; IMP mutant phenotype

Catalysis of the reaction: an N-acylsphinganine + 2 Fe(II)-[cytochrome b5] + O2 + 2 H+ = an N-acylsphing-4-enine + 2 Fe(III)-[cytochrome b5] + 2 H2O.

Genes annotated directly (1):
- DES-1-LIKE (fatty acid desaturase family protein): enables, IMP PMID:18978071; IEA; IBA

Identifier: GO:0042284
Synonyms: delta-4 sphingolipid desaturase activity
Parent terms: is a oxidoreductase activity, acting on paired donors, with oxidation of a pair of donors resulting in the reduction of molecular oxygen to two molecules of water
